Gene list: BCL6B
Species: Homo sapiens
Database: Harmonizome dataset JASPAR Predicted Human Transcription Factor Targets 2025
Description: B-cell CLL/lymphoma 6, member B.  (NCBI Entrez Gene Database, 255877)
Link: https://ncbi.nlm.nih.gov/gene/255877
Set type: transcription factor
Association: target gene-transcription factor associations predicted using known transcription factor binding site motifs
Measurement: association by computational motif search

Genes (2500):
H4C15, H3C7, H2BC4, GPKOW, GRID2, CXCL6, NT5C1B-RDH14, GLMN, CPA2, C1QTNF1, TRPA1, DLC1, OR4C15, EFCAB10, NFIB, CXCL10, PMPCB, RGL4, CDC7, PCDHGA12, RHOH, MEP1A, FUT8, TMPRSS4, SPDYE8,
CLEC1B, COL28A1, CNGA3, SPRR1B, FCRLB, AKR1B10, SLC6A14, RNASE12, OR5H6, MC2R, MPZ, FRG2C, ZNF84, USP25, POTEB3, PLEKHG3, ZNF800, PMP2, CPE, IL18RAP, DRD3, PPP1R42, LNX1, TXNL1, PPIH,
ZNF227, PLA2G5, LRRC28, OR6Q1, OR2L5, MAGEC3, AGAP2, NYAP2, MTHFD2L, SLC13A1, NPRL2, OR2T5, STXBP3, UGT2B17, CALCRL, BDH1, KRT25, TINAG, FMC1-LUC7L2, DEFB107B, PRDM1, LOXL1, RBM14-RBM4, AKR1C1, MAPRE2,
PCNX4, TRIM6-TRIM34, SHOX, HTR3B, POLR3G, TRIM40, SECISBP2, TMPRSS11E, CD200R1L, PMF1-BGLAP, EGF, ACSM3, SLPI, KCTD20, PXT1, OR4A47, SLC48A1, MYZAP, DNAJC5, ERI1, SLC26A3, FGF13, TTR, LMCD1, METTL4,
NDC80, M6PR, RPL15, CT45A8, ACTL8, SPNS1, PFKFB2, ALG10B, RERGL, OR51F2, CD86, KCNH8, GSTO1, H2AC4, CXCL3, ZNF614, PRR9, APELA, UBA5, KLHL15, KCNRG, KLKB1, GPAM, SERPINB13, NANOG,
UGT1A8, AMY1A, SNTB1, ZNF749, SCPPPQ1, IFNA6, CRIP3, MAP3K20, WDR7, FBXW10B, LMOD3, MYL12B, MRPL37, LDHB, FGGY, STAMBPL1, OR4C16, ABCC11, AMBP, SPDYE16, NUP35, GADD45A, IFNB1, ASCL3, STAM,
CDKL1, OR4M2B, TMEM272, WDR49, ABCA9, LEAP2, FABP9, CHRNA1, TTC23, FAM25G, SPATA17, THEMIS, TYW2, LYVE1, OR52E8, ZNF623, MLKL, PLPP6, DMAP1, OR5D3, OR13C3, AADAC, ACMSD, SPATA7, ZRANB3,
RPAP2, PLEKHG5, CLDN14, ADAM2, GLYATL2, PMM2, MGAM, TOX4, OR11H1, OR11H12, PALS1, TMEM9, ACOD1, NOX3, GNAT3, FGB, TTLL10, ADCY1, KCNAB1, OR52M1, SELENBP1, PTH2R, ANKEF1, RAB2B, PPARGC1A,
DUSP11, RGPD4, CD81, POLR3B, KRTAP21-1, VSTM2B, SLC7A13, KLF7, GPR183, SNRPF, ATP6V1G3, PRR15L, OR4N5, DEFB112, IFNA14, WDPCP, ALKBH3, PSMG4, OR4M1, WBP2, OR5L1, IFNAR2, NTN1, COL6A5, RTL9,
RNASE7, UGT1A6, KGD4, XAGE1A, EPPIN-WFDC6, UTP14C, TGFBR2, ST8SIA5, ZC3H15, LGALS3, SH3YL1, LY96, CENPN, CNTF, BANF2, CD200R1, ANGPTL5, ACOXL, SREK1, CASP4, TPX2, A1CF, MAT2B, DDX23, TRIM49D2,
OR52E1, ARL6IP5, NCMAP, TSSK4, HSCB, ATP6AP2, CD48, RPE65, ATP1B2, MKRN2OS, OR1L4, SMAP2, ATP5PO, GM2A, XKR8, MRPS35, SLC9A9, POSTN, RNF150, ANAPC15, GUCY2D, STAB2, DNAAF3, SOAT2, BMP5,
DNAI1, ITGB5, PRR23D2, MORC1, DSPP, RNASE3, NPRL3, OTOL1, CHEK2, UGT2B10, AQP9, POU5F1B, OR5AR1, ALPK3, CIP2A, IFNA17, UBAP1L, SLC16A1, ALDH3A2, CEP15, SPRY1, ATF5, LYRM7, CPXCR1, PIAS2,
MNAT1, IL12B, DEFB131A, SNX1, VN1R2, ARHGEF38, AKT1S1, GDI1, LYN, TRIM49, PCDHGB4, ZNF431, SH3D19, OR10A2, RNF2, CNTNAP4, SPHK1, ASB2, CCNDBP1, ZCCHC4, H2AC11, CEACAM8, SLC7A8, MYO3B, GABRG1,
OR4C3, MAGOHB, TAF7, EXOC6B, H1-4, LRIG3, RPL31, FNDC7, LPGAT1, SLC38A11, CASP8, DNAJC18, UTP4, TMEM140, ZKSCAN2, OR51B6, DHRS7B, SAMD9, CD274, KRTAP2-3, MXD1, ANKRD20A1, USPL1, ADIG, RPH3A,
CLIC2, EDN1, LIPJ, SIAE, ADH7, TAFA4, TMED7-TICAM2, HMGCS1, KIAA1586, ADH6, RGS5, HERC3, SELENOP, TMC2, FGF17, POLR2K, RBAK-RBAKDN, SETDB2, CD69, RSL24D1, NPVF, GMNC, UGT1A10, FSCN3, KCNE1,
GABRR2, GOLGA8B, DEFB131B, PRR20E, KCNK3, IL5, FZD6, CD163L1, GKN1, IL31RA, GPR65, IP6K3, MRC1, PLPPR2, KCNE2, PCDHGA11, EBNA1BP2, SULF1, DMAC1, PSMA5, CCDC15, CBLN2, RESF1, MTCL3, SUFU,
TEX53, CCL7, LGALS13, SLC9B1, DEFB104A, BCL11B, CELA1, SLC17A3, AMBN, SEC62, PSMD9, KIF5A, KLHL3, ZNF133, TC2N, KLHL6, CACNB2, CAPZA3, PLCZ1, CHRFAM7A, IKBKE, CD1E, DNAJC6, HPCAL1, KIFC3,
EFCAB3, ANKDD1B, CTSS, PCDHB11, LRRC31, TNFRSF11A, GARS1, FHL2, CLVS1, ZNF311, CLDN25, CDK12, CLEC19A, TMX2, MED19, SLCO2A1, MEPE, ATL1, CYP1B1, GDA, OR2AG2, CAMK2A, OR4C11, PADI2, SLC25A46,
SPOCK1, IFNA1, NEUROD4, METTL3, TBC1D23, ENTHD1, CCR1, KDM4A, EFR3A, RBL1, KCNC2, GABRA1, GPR33, PRR33, GPR151, PCDHB14, BTN3A3, FPGT-TNNI3K, HMGXB3, CCM2, SCNN1B, OR8J3, BPGM, PCDHGA6, CSDE1,
NEK5, ACTN2, WWTR1, ZNF98, FABP12, FER1L6, NUTM2G, ZDHHC5, MAP3K13, GCNT3, CPAMD8, CHST7, PCDHA3, AGER, VWA2, TMPRSS3, DNLZ, DHRS2, KLHL4, FMN2, RIC8B, ENOSF1, ITGA6, SMIM30, FN3KRP,
UBXN4, ORMDL3, GOLT1A, IGFBP4, CTSO, PROX2, MPP4, MTX3, THBS4, ZC2HC1B, TRIM42, CLEC4A, REELD1, OR8G5, SLC9A4, RNF220, CAPSL, BUB1B-PAK6, VNN2, TAGLN, IGFL2, OR4F15, ZNF552, OR5B2, ODAM,
CBLL2, PLCL1, FAM216A, PDE4DIP, MRGPRX2, OR8B12, DPRX, DPYD, SEC61G, BCL9, IFIT1, NUDT19, OR2T11, SLC22A10, TUBB, USH2A, POC1B-GALNT4, PPP1R10, FOXR1, EPPIN, SH2D4B, CLEC12A, NTMT2, FAM177A1, OR4D1,
OTUD6B, ARL17B, FPR3, AMHR2, FAM153A, SPAG17, ZNF780B, MTURN, DZIP3, ENTREP1, SPICP3, GPR82, PAGE4, ARHGAP11A, HOMER2, ACOT6, CAPN7, SPATA45, KATNB1, ITGAV, NOCT, TBX22, GPHA2, ZSWIM2, CD8B,
NPBWR1, EEIG2, MPEG1, CHD9NB, CRIPTO3, KLHL31, REPS2, SFTPA2, JAM2, GPATCH2, TPH2, TM6SF1, YIPF4, LYZ, TRUB1, RAI1, CEP135, EIF4A2, NRIP2, SCEL, OR8K5, DUSP28, SMIM20, OR5D18, GRM7,
SACK1B, CENPW, SMIM26, KRTAP21-2, OR6C4, EXT2, MGAT5, KIAA1217, LGI1, DNASE1L3, OMG, MSANTD3-TMEFF1, BANK1, GPC5, PFDN4, CCL13, OSBPL6, RRAD, SGF29, YTHDF2, MAGED2, EIF3H, NKX2-2, EFNA3, POU2AF2,
ZDHHC13, GMCL2, WNT16, SH2D1A, TMEM59, MTMR14, TMEM178A, KIAA1143, BMP15, DNASE2B, GYG2, SLC19A1, OR7D2, IL2, OR4K5, FOXA3, OR2AP1, HEPN1, DDO, ERICH2, TRIM23, METTL23, BLK, KRTAP15-1, KLHL36,
CALCOCO1, TEX264, GDAP1, SLC23A1, TTLL6, OR12D1, LRG1, CDH11, NAA20, OR56B4, LCE4A, LENG1, GK3, KRT76, SCHIP1, SERTM1, ZNF567, OR5AK2, MMP26, ADGRD1, DSCAM, ACKR4, PBLD, FBXW8, LYPD1,
ABCD2, LARP7, MANEAL, SLC35F4, TFEC, MPP2, PPP1R3A, NRK, H2AC6, GDI2, PTHLH, DCX, TAAR1, RCBTB2, HBZ, LBP, IL18, LRRN4, DCANP1, PATJ, KRT24, TCEAL4, PARVG, CTXN3, NCK2,
GCG, CHD8, CDHR1, DMTF1, CIROP, RGPD1, CCL2, PYDC5, ZFAND1, AQP4, FRK, SRSF8, BOD1L2, ATG13, AKR1C4, NDRG1, PPM1B, SLFN11, CCND1, NMS, AARD, LAIR1, REG3G, ZNF688, PHETA2,
PURA, GKN2, IL15, CDC20, MC3R, SPINK4, KLB, DYRK1A, CEP162, MYLK, DDR2, SMIM46, PRB3, OR51G2, THAP6, TLR6, OR4D11, LRRC52, LCE2A, ZNF793, ATP2C1, GDNF, BCAS4, NOX1, PARD3,
DUXA, NUB1, IFNA7, UBE2Z, TNFRSF13B, PATE1, AMELX, RNF138, LY6G5C, ZNF76, IRAK1BP1, ABCG2, CXCL2, TBC1D19, MPP3, TMEM236, SOD3, ID2, CAPN3, KLHL8, PKHD1, BEX5, RHOU, LYSMD1, RNF128,
TAAR6, LGALSL, FAM185A, LIPK, PPM1D, LAMB1, CHIA, GSTA4, SAMD9L, SYPL2, PNKD, CLDN12, KLC1, HPX, GPR21, TMEM247, POU1F1, MSN, LAMA4, DDX20, COL5A2, ZNF165, PLGLB2, HEATR1, SPG21,
HERC6, PKNOX2, PCDHAC1, RTKN2, PAPOLG, TAB3, PRKD1, SPDYA, SMIM9, AWAT1, NAP1L5, GPBP1L1, CD163, COA6, IL1RAPL1, ZNF563, ZNF782, TRAF1, TPD52, UCHL1, ANKFN1, DEFB105B, RFXAP, PKD2L2, CCDC152,
FSCB, SEC22B, EPCIP, DNPEP, SLC50A1, TFF2, KIF16B, SYNGAP1, TRIML1, ZDHHC2, IL17RC, PCCA, TBC1D22B, ZEB2, RIMBP2, ENPEP, CT45A7, GPR50, HACD4, CFLAR, GOLGA6L4, OAZ3, SMPDL3A, SPTA1, TES,
BTLA, NRDE2, SMTNL1, KAT7, CCKAR, ZFP69B, WFDC10A, ZNF181, NELL2, OR2A25, PARP9, GSX2, KHDC1, RNF7, RGS7BP, FSD2, GTF3A, DTX1, PDCL2, COG6, GPR52, GALNT17, RABGEF1, ZAR1L, PTDSS1,
MTERF3, LAMA2, PAGE5, SLX4IP, MOGAT2, TMEM212, HIVEP1, ANKRD30B, SERPINA9, FAM180A, TSPAN32, XCR1, TXK, C5AR1, LGALS9C, SPMIP2, AGXT, RBMY1D, CFH, PTGS1, HMOX1, UFD1, ABCA12, ZKSCAN4, GFAP,
LRP10, HCN3, HDX, WLS, CCL27, FRMPD2, IQCF3, LIN7C, AKR1C3, CIAO2A, GTF2H2C, RAB40AL, NFE2L1, CHGA, LAYN, CLRN3, APOC3, MYL5, LAMP5, TREML1, OTUD5, ANXA1, IL26, SREBF2, FABP4,
LINGO2, TELO2, HSP90B1, CLN3, DDI1, PCDHA5, FUZ, CTR9, AMY1C, MSANTD4, PRNP, RRH, PAFAH1B3, SMAD4, DBF4, AKR1C2, RNF13, PRR5, LYPD5, ZNF283, OR2M4, NLRP2B, SEMA3A, GPR85, DCAF13,
DEFB121, MOV10, GPD1L, PNPLA7, IL24, ARHGAP19, CACHD1, HSPB8, SGPP2, ZWILCH, TMEM213, GFRA3, EYS, MRPL44, TRIM73, ATP10D, KHDC1L, TSLIG3B, REG1A, PNPLA3, TMPRSS11D, BSND, SPINK6, OR4K13, TMEM196,
SRD5A3, OR2F1, OR56B1, TIAM2, PTRH2, ZFP69, TSTD1, GSTA5, PPP1R13L, POLR1G, TAS2R43, TEX36, SMIM36, HHLA1, CASQ2, PDCD6IP, NAGA, FXYD2, CBL, IFNA21, RUSF1, SPRED1, TAS2R20, DROSHA, CC2D2A,
ATOH7, ACD, TAS2R9, USP17L10, YME1L1, SLC38A6, TRMT5, OR51V1, GRM3, THOC2, MRPL40, TIPARP, IFIT1B, UTP6, KRTAP11-1, TRPM8, GTPBP1, OR5M9, SMPX, PDE6B, ANO5, SH2D1B, NR2F2, JAM3, XIRP2,
PSG8, DTX4, LINC02893, OR51A4, BRPF3, P2RY13, PPIL1, PRSS58, TANC1, LCE1F, PLA2G2A, ICE1, CRYGB, HLA-E, MYLK4, KIAA0040, CD37, RAB43, GBP5, PHACTR2, GLIS3, TRMU, MRGPRX4, RAD51, MUC22,
OCIAD1, ZNF160, SMNDC1, RAC2, CTBS, TAS2R7, OR52A1, ABHD10, ZNF770, POLR1A, OR52P1, TAS2R3, CSAG2, STARD3, IL17D, MMP12, PRAMEF13, OR51D1, FNBP1L, BBOX1, LIPG, FZD9, IL2RB, SMC3, KIF5C,
LGALS12, EHBP1L1, RBM25, SCNN1A, HBS1L, NANOS1, SMTNL2, DLGAP5, FGFBP3, TNFSF13B, ITPRIPL1, PPID, OR2T10, ACSM5, NLRP1, ZNF547, IFI44L, NPHS2, BSN, SIK3, PITX2, RAB7B, CSRP1, SPMAP2, KIF9,
WFDC13, RIBC1, ATP1A4, RIPOR1, LOC107987479, GJD3, KCNJ2, P2RY8, HSPA2, SLC26A4, TMEM154, OR4X2, HEXIM1, KLHL20, NAALADL2, KERA, ATP5MG, RBM11, OR10G7, HAPLN1, CNTNAP3, MYRIP, SLC39A12, MIA, FYCO1,
SNAI1, KLRC4, EEF1AKMT1, CATSPERB, MRGPRX3, CDH26, ARLN, RAPGEF1, LRRC46, ELP5, MCM3, SPANXA2, MAP4K4, KIF4B, VWDE, LRRC47, CCL8, SNRNP48, SEMA4F, GP9, FAM90A14, MAS1L, TBC1D10C, PRR27, OR52K1,
IL23A, CLEC4E, MYPN, FAM43A, OR11H4, GLI4, BCO2, SCML4, PCDHB9, TBC1D21, NAT10, CDADC1, OR13D1, TRHDE, NUDT6, NFE2, LBHD2, TRAT1, OPN1MW3, PCDHB12, SELL, YLPM1, INPP1, MMP14, TCEAL5,
FAM90A15, RPL7L1, SLC4A3, MTIF2, SPATA31F1, SERPING1, COX7A2L, DESI2, NDNF, NDUFA2, PTPN20, APOBR, H2AC7, OR8B2, FITM1, CACNA1F, SNED1, SPATA22, CNPY2, MEAK7, SLF1, PDGFRA, PRICKLE2, LRIT3, GPSM3,
TNFSF12, HDDC2, MACROH2A2, LDLRAD2, TLR5, SULT1C4, SBDS, PRPF31, WNT8B, ARSF, S100A7A, SMG7, ELOB, GIMAP2, MYOZ1, ZNG1C, CLEC4D, TMEM192, CSTA, OR52K2, OR2AT4, FLRT3, QSER1, CD96, BAALC,
TRAPPC8, GASK1B, ITGA3, ZFC3H1, MRPL42, DMRT2, NAT8, HNRNPCL4, PDE8B, HEMGN, KIF1B, GFRAL, OR4K2, ZFYVE9, SLC26A5, FARP1, POLK, OR10H4, RASSF6, WNT5A, SLC8A1, CBY2, LILRA1, KRTAP19-3, IL20,
MMRN1, IRF8, GET1, ASB13, IFT140, CRAMP1, E2F4, DAPL1, LALBA, ZNF710, TGFB1I1, TMEM70, H1-1, TBC1D14, CYP4B1, OR56A4, IFNE, ARHGAP15, UGT2A2, DAND5, CSN1S1, RFPL4B, ITFG1, RBM22, CBLIF,
DOP1A, FRMD6, OR51E2, OR51C1, TRIM72, AP5S1, KRTAP22-1, CDIN1, RBM10, ATP5MGL, NUSAP1, OVCH2, SNX31, ABCC12, MILR1, LY6E, MFAP5, TIMM50, BRDT, MTMR9, NMRAL1, LRRN3, PTGDR2, TTC12, DIPK2B,
MUC7, CCDC160, APBB1IP, KITLG, ANKRD53, NAB1, ZSCAN23, PIWIL2, SLITRK6, DNAJC28, HECTD2, OR8G1, ITGB6, OR10G4, ARHGAP31, CD226, B3GNT2, ACOT11, KLHDC8B, CEP290, TMTC3, FOCAD, GNGT1, DEFB125, ABCB5,
TDRD1, MYBPC2, TJAP1, GATA6, SLC25A45, ARHGEF7, TRIM75, IDO2, WASH8P, FBXW2, SLCO1C1, GABRR3, MANEA, TLR3, LTA4H, JAK2, SMIM21, RPTOR, ERAP1, COL8A1, EIF3B, CYP1A1, FCGR1A, GUCY2C, STK4,
TSLP, SELPLG, PI3, KLHDC7B, CDC42EP2, EFCAB9, PADI3, TDRD5, PYCARD, INPP4A, TENT5B, ALDH1L2, WASHC4, BTG4, TCIM, REXO4, TIGAR, ATP1B3, COQ8A, GRIA4, HHATL, DEFB110, ANKRD46, CHCHD2, C1QTNF7,
RARB, RASGRP3, GTSF1L, SERPINB11, IPCEF1, OR4D2, ZNF761, CRYBA1, FAM90A17, FAM90A16, FAM90A9, FAM90A20, FAM90A5, FAM90A13, FAM90A8, FAM90A18, FAM90A3, PARVA, CD101, AFTPH, PRDM13, OR2M3, WNT8A, MAG, SLC1A4,
VPS36, SPDYE11, SPDYE17, SPDYE12, TBL1X, OR2A14, NDC1, ARNT2, CMC4, NUDT5, GRK1, MCHR1, PSD4, CHRD, HEY2, CDK15, KLRK1, TSBP1, FBXO22, ZFP30, IFT43, TRARG1, P3H2, NF2, UQCRB,
OR5BS1, PCDHA11, CDK8, CBLL1, ZNF587B, ALDH1L1, PGAM4, HDGF, NEK7, RBM47, FBXO28, CDKAL1, POP5, ACOT4, LDHAL6B, NOMO3, FCRL4, CERT1, SERPIND1, NHS, CFAP73, SCGN, PEX19, ERGIC2, UPB1,
ZNF510, RADX, CNNM2, RCOR3, FGF7, GBP2, LTBP4, IL38, MTFP1, SNRK, KRTAP4-9, LOC100996750, OR10W1, LSM6, TMPO, RPS20, GFRA1, CCDC39, SMIM39, LPIN1, GK2, METTL6, DPEP2, MYH16, ETDC,
PEX13, CDCA7, ZNF502, ZNF548, KBTBD12, ZNF878, ZNF705A, ERCC8, NDUFAF2, PRIMPOL, RNF17, DEFB104B, GCC1, OR5H14, GPSM2, MTERF2, CWH43, CLN5, IFT38, NEK4, ERP29, SAMSN1, ZBTB38, IGF1, PPME1,
C2CD3, AKR1B1, GPA33, AOC2, RCC1, RNF26, OXR1, GFI1B, OR9K2, EPHA1, ATF3, CLCN5, SPMIP6, OR5L2, GOLGA1, CYCS, DICER1, OR10G9, SLC17A2, TASL, L3MBTL3, SEMA3E, DNAJB4, FBXL4, ARHGAP25,
CCL20, SEMG1, RUBCN, ANGPT2, TSLIG1, RBBP4, DDB2, DLAT, MSMB, RYR1, CFAP96, CPLX4, NCKAP5L, ZNF559, GNG5, GEN1, ADARB2, OR6C1, SLC20A2, GINM1, TRIM46, ZNF532, OPN3, BATF, TOGARAM2,
BLID, XG, GAL3ST3, TMEM109, EIF2S3B, PPP1R9A, FPR2, ECHDC2, PLN, CIDEC, DEFB108B, VPS53, HIF3A, RTRAF, DEGS1, TBC1D2, CD3E, ZNF844, WDR54, MFF, SGO1, CEP85L, FEM1C, IRF2-DT, SNX32,
GADL1, CDKN1B, SPATA21, CACNA1E, DYNLT5, MELK, ZMYM4, METAP1, TAS2R39, LPXN, GJA3, STX3, THBS2, GARIN1A, SLC10A4, TTC23L, LRRCC1, GPR3, FUT5, PRRG2, PLD4, CD83, COX4I1, KCNG4, NLRP4,
YIPF3, CORIN, SLC25A18, CYB561D2, STEAP2, PECAM1, DAPK2, FAM229B, SLC4A2, LSM12, PDPN, ZNF577, NRAS, TXNDC9, TLR1, GALNTL6, PRTFDC1, ABCG5, PCDHB15, NAGLU, WDR5B, SPTLC2, ELP6, LRRK2, KCNA6,
OBI1, RBM20, GRXCR2, TXLNA, OR10H5, SNRPG, SERPINB8, MTMR2, EFCAB5, OSGIN2, ZNF211, LY6G6C, HS3ST3B1, APOL6, KDM3A, ANAPC13, COL17A1, NBPF6, PQBP1, FGF1, PLPPR5, KRTAP5-7, SPZ1, ZFPM2, EDN3,
BTNL8, AHCYL1, HDAC11, GOLGA7B, CD1D, JAKMIP3, HSD17B4, SKA2, PPCS, FCN1, CDKN2B, FEZF1, AKT1, USP30, LTF, C1QTNF3, SHISAL2B, KRTCAP2, SACK1D, CD72, PMEL, F9, FAM161A, SCGB2B2, BAZ2A,
FAM216B, PIP5K1A, SPTY2D1, KRABD1, CD302, MDM4, N4BP3, KCNJ13, SMARCAL1, ZAR1, UTP25, PITRM1, CXCL11, PER1, RPS7, CRADD, SAGE1, MYBPC3, RGMB, MAP3K19, PCDHB7, TMOD1, UBLCP1, OR10D3, JSRP1,
RNF135, VPS33B, LPL, PIK3R2, HNRNPA1, CBX5, AGBL5, OR5AN1, ATAD3C, ADAMTS12, NRBP1, CA10, KCNA2, APBA2, TRIM22, NBPF26, NOTCH2NLC, MAP3K4-AS1, CTSA, GNAO1, NEK11, CCDC63, SCN3A, WIF1, HSD17B7,
GFY, PTH2, TRAK2, STOML1, PML, NXPE2, KCNJ9, TCF7L1, SMARCC2, RABL3, CACNB3, PRKAB2, CMSS1, IFNA4, IFNA10, DEFA5, MXRA5, ADAD1, CEP76, MAP7D3, NIM1K, NUP85, EMC2, LASP1NB, RNF19A,
MUC3B, RBM17, ZNF37A, OR10T2, TMEM125, CUL5, SGTB, MED28, GOLGB1, ZBED8, PYDC1, MSL1, PTPN22, CD109, HEXB, ATP10A, OR2J3, ERP27, IQGAP3, B3GNT5, OSBPL9, OR2A2, EPHX2, COL10A1, FCGBP,
RPTN, CD160, TMEM128, DEFB135, GPAT4, ZBTB41, GBX1, CLTA, GABRR1, VTA1, ERGIC3, PLG, ZC4H2, BCKDHB, SELENOH, ZPBP, LHFPL1, FBXO45, OR8S1, ATG16L2, MX1, TFG, RIPK2, GJD4, SMARCE1,
CELF2, SLITRK5, MTHFD1L, KLF17, FKTN, TXNDC8, PLIN2, OR1L1, CLDN4, MREG, MYCN, PHAX, STX11, ZKSCAN5, TBCA, GART, UGT8, HAO1, WDR26, KRT38, ALCAM, PINLYP, ENPP2, TANK, CMAS,
TBR1, WSCD1, NDUFA8, CDKL2, ALDH3A1, PLA2G12B, OR2B11, OR10Z1, HTR1E, OR5P3, HSH2D, FOXN4, SAPCD1, R3HDM1, KIAA0408, DDC, CCDC136, TIMMDC1, CCDC54, PRB4, PNPLA8, RRAGB, HHLA2, FAM236A, CLSPN,
S1PR1, DBF4B, ZCCHC8, OR1N2, RNASE1, IGBP1, LRRC17, SPATA24, FTHL17, DCUN1D5, CNKSR3, CARD18, PPIG, APOBEC3H, FAM3B, PIP5K1B, ZNF157, H3-3A, OR8I2, ZNF701, RSKR, COMP, HS3ST4, ECD, SUMO4,
OR9A2, KCNIP4, CA5B, VPS11, MAGI1, PPP1R11, ZNF473, FUBP3, FOSB, GRID1, SGCA, PDE8A, SUCNR1, KRTAP2-2, ZNF814, PPP1R21, GAGE12B, MYL2, SPATS1, ASAP1, MRPL19, PTGS2, PRSS23, ALOX5, TNFSF18,
ZNF281, CSE1L, EFHC2, ARMCX3, RUNX2, KCNAB2, HID1, ZNF559-ZNF177, ISLR, SLC25A40, ZNF267, RBMY1F, RBMY1E, MSI1, ZBED5, EWSR1, VRK3, IQCJ, CD70, SOCS2, MIER3, CNN3, ZFP90, PRRX2, MINDY2,
TMEM267, OR2T1, CADPS2, GLIPR1L2, OR5M3, PITPNM1, SLCO6A1, CASD1, PROM2, BRCA1, NR1I2, CHCHD3, SLC39A5, CRYAB, IFT88, CDPF1, GDF10, EDNRA, ANKRD37, CIITA, STX8, CFAP52, NFKBIL1, GPR88, PLS1,
NUP155, PHF14, CHEK1, KLHL1, GORASP2, FAM170A, SEPSECS, ABL1, OSCP1, CYSLTR2, KIFAP3, ERG28, STYK1, ELAC1, RFT1, FES, FAM237A, PGPEP1L, PARP4, PCNX1, FABP6, GTF3C6, OTOF, DSG1, DARS1,
MUC5AC, OSTF1, DYNC2LI1, EPB41L1, SUPT16H, PCDHA1, SYTL5, SSX7, CYP3A5, TAF1, SDC2, LY6G6F, MECP2, SAMD7, ZNF45, PRAMEF9, RNF144B, KLRG1, IGFBP5, NXF3, OR6C3, KCTD3, STPG1, SCAMP3, OR6C70,
TNFAIP8L2-SCNM1, WTAP, RNPEP, FAM120A, AKR1B15, TAF11, CDC45, UBR2, CYSLTR1, BDH2, PRL, GRAP2, SNX18, DHDH, MYL3, ZSWIM1, STON1, TMEM74, RPS3, IFT46, BRD8, KIF20A, MRPS27, NDFIP1, OSGEPL1,
CEP295, CFAP36, KRTAP26-1, CSF3R, OOSP4A, PXMP2, MON1A, CYP26A1, CDC42BPA, ANXA8L1, SLC15A2, DLGAP3, PRSS48, ZNF92, PCDHGA7, RCAN1, MCCC2, ARHGAP9, HSFX1, OR2L2, CLDN20, MAPK8, GSTA3, EIF1AY, CMTM6,
STC1, OR13F1, CCNJL, PCDHGA10, GOLGA6L9, ZBTB16, NCBP2L, IL1R2, LRTM3, C1QTNF9B, GML, ANKS3, CASP3, ZNF526, NDUFAB1, UQCRC1, SSB, PYURF, PIGY, STRA8, ZC3H7B, TBCK, ITGAL, NOP53, NECAP1,
DUSP14, TESPA1, ZCCHC9, GSTO2, HRH4, MINDY3, MYO6, IFI35, KCNJ8, TAF6, LARGE1, OR5H1, VPS26A, BCL2A1, ANP32D, NCKAP1L, DAW1, PEDS1, GBP7, RAD17, OR13A1, ZNF662, BRCA2, CYP19A1, ANGPTL1,
CORO7-PAM16, COL3A1, SLC25A26, COL4A2, CAPN6, PLAC8L1, DLX6, MAP3K6, FAM133B, ZNF683, TTF2, FOXJ3, RGS21, TMC7, SSU72L2, SSU72L1, NDUFS1, KTI12, LCOR, THY1, NEO1, PLAC9, POLR2G, NANOS3, RIDA,
WIPF2, PET117, NRXN3, CARD6, ZNF17, PTP4A3, IDNK, RBM28, BCHE, GTF2IRD1, CCDC172, HLA-DQA2, SMCO1, TENT4B, GLIS2, LCE6A, SCIN, OR2F2, MROH2B, MRLN, NUP160, KLHL41, EPGN, RTL8C, GFRA2,
IGSF5, PNPLA6, PIK3CG, CTXN2, CDH10, AHRR, COG7, RGS4, NHLH1, CCDC61, AKR1A1, TNNC1, ATP10B, TMEM138, CYB561A3, AMELY, PXYLP1, G6PC2, GATAD2A, PIK3C2G, PYHIN1, PGM5, CDR2L, OR5AC2, SMARCC1,
SLC35G3, NEBL, ZC3H11B, CR2, DEFA3, CD300LF, WBP2NL, F13B, RNASEH1, TRIM43, PITPNB, CEACAM1, STON1-GTF2A1L, ADAM20, KRTAP24-1, PPIAL4E, SLC15A3, POFUT3, CHRNA9, VSIG2, NDRG4, PHF11, SLC30A3, DORIP1, SCG5,
ETNPPL, RGN, C1D, PDE4C, AGA-DT, TMSB15C, MMP8, SPTLC3, ODF2, CTCF, KRT2, AIFM2, MPHOSPH8, LYRM9, IREB2, HOXA7, KLC3, OR8H1, ZNRD2, TIPE3, CNGB1, ROPN1, POTEG, VWA8, CMKLR1,
UBE4A, PIMREG, RNF114, DEPDC1, SPMIP3, SEMA3C, CPNE8, TCN1, SMYD2, LIPI, NR1H4, UBA7, OR5T3, INTS6L, KRT39, PRX, SLC35G4, CFAP54, CRYGD, CFI, SVOP, SIAH1, CYP3A4, AMPD1, AIG1,
CPA4, DEFB106A, CEP19, ZNF609, PRG2, PBX1, CCDC34, OR10G3, JPH2, KBTBD3, SAA2, NMD3, CRISP2, SPRY2, TTC8, ARMCX1, CHAMP1, EIF2S3, OR14K1, DYNC1I2, MRPL20, OR52J3, GFI1, KRT222, BAG3,
VPS4B, SEMA6D, RNASE11, PICK1, SNX8, SNRPB2, TRIM41, RHNO1, MPZL1, TAF4B, SGK3, TUBA3C, SUGP2, SIRPB2, PDLIM1, PLPPR3, SPRR1A, LY6K, CDC5L, COPS2, SMG9, RNF133, NAPG, TOR3A, HNRNPC,
CADM2, CASTOR1, KRTAP9-7, ZNF273, FXR1, NKG7, CLNS1A, FANCC, MOCOS, SDR42E1, MAP3K8, USP45, PHF20L1, KRT35, CCT8L2, UGT1A4, FREM2, SERPINA2, WFIKKN2, DGKQ, IDUA, MAP2K6, ZBBX, OR12D2, SLTM,
HTATSF1, WDR76, MFAP1, TMEM126A, AK5, LRRC8C-DT, PCDHB16, CT45A10, FNDC9, OR2M5, ZMYND8, OAT, MED17, WDR89, TRIM51, MFSD2A, OR8J2, IDH3B, CNNM1, OR5A2, LMNB1, OAS2, SP8, HERPUD2, CCDC73,
OR1B1, CACNA1C, CFAP161, PCDHGA3, PTPN13, VMO1, HRH2, OR11H6, ZNF518A, CCDC7, KRTAP9-3, PAM16, EBLN1, HTRA4, CXXC1, RBM15, MMP1, BBIP1, HUS1, SPAG8, CYP3A7-CYP3A51P, METTL22, ITIH1, SCG3, BCL2L10,
UGT1A5, PCNP, ETV1, CCDC134, SIRPA, SPATA31G1, SMOX, ZNF292, ZNF326, TSPAN19, LRRIQ1, MTRFR, GPR34, WBP1L, PSPN, MAGIX, ATP23, MINDY4, RNF111, GJB6, NLGN4X, FAM43B, SSR2, SERPINA6, BRD3OS,
TMEM94, KRCC1, XPA, LDB2, DNAI2, MCHR2, ACTR3, SART3, OR2K2, PSPH, OPHN1, MYH7B, SAXO5, WASHC3, TUNAR, IL12RB2, IFI16, DMBT1, OR2T4, KIF15, DUT, OGFR, CYTH4, ALAS2, P2RY10,
GZF1, DUSP13B, STOML3, FBXO9, CALR, PDHA2, IL17F, PCDHA9, SPDL1, IFNA2, CD40LG, ACTG1, POLD4, GGCX, TAF11L8, PGRMC2, TMPRSS6, IGSF1, WWP2, LMBR1L, CMPK2, RAET1E, MMP28, CHD4, ZNF581,
ZNF580, ATRN, SIRPG, KLF8, OR6C6, ST6GALNAC1, MRPL39, THUMPD2, CTTNBP2NL, FAM117B, NTMT1, PPIF, CYLC1, ERCC4, NEU3, BBX, TMSB10, DIMT1, TREX2, MIGA1, GOLPH3L, IGSF6, ZNF608, FSHB, PLAAT2,
OXTR, MYOCOS, AMY2A, LGALS14, NRF1, EIF5AL1, KLK2, OR4F3, RHBDL1, FBXL5, ZBED11, ADGRG1, SMAD1, OR6X1, KAT14, FRG1, MEA1, WDR13, ASB14, ABCB4, MED12, ERICH6B, GLCE, MFAP3L, CHORDC1
